# Experimental Autoimmune Orchitis

Organism: Homo sapiens
Source: Rat Genome Database disease ontology annotations
Evidence codes: ISO sequence orthology

Genes annotated directly (5):
- CCL2 (C-C motif chemokine ligand 2): ISO PMID:14638441
- HNRNPH1 (heterogeneous nuclear ribonucleoprotein H1): ISO PMID:16092147
- HSPD1 (heat shock protein family D (Hsp60) member 1): ISO PMID:16092147
- INHA (inhibin subunit alpha): ISO PMID:11431143
- SERPINA1 (serpin family A member 1): ISO PMID:16092147

Identifier: DOID:9001205
Synonyms: autoimmune aspermatogenic orchitis; EAO
Parent terms: is a orchitis; is a Animal Disease Models
